Kinase: PRKAA2 (protein kinase AMP-activated catalytic subunit alpha 2)
Organism: Homo sapiens
Source: KEA3, PhosD.All library
Content: substrates predicted by PhosD

Predicted substrates (622):
ECT2, DAB2, STAP2, SMG1, CHD1L, BAIAP2, PLCG1, RERE, PRKD2, LCK, CDC16, MPRIP, TRIB3, MYLK, L1CAM, NR2E1, DDX20, HCK, AMPH, FLNB, ACLY, SH3KBP1, CDK4, RPS11, CHD7,
VASP, HIPK3, PFKFB2, RNF138, RPS6KB2, HDAC5, FOXG1, E2F1, CTTN, CDK6, MAP3K13, CD48, IRF2, ACACB, ZDHHC17, YBX1, HDAC8, PAK1, CUL4B, AR, HNRNPD, HDAC3, PTBP1, PTPN13, CREBBP,
RBM4, NFKBIA, EWSR1, RPA2, TRIM28, ATM, KIR2DS1, CHUK, FOXO1, SH3RF1, MKNK1, CDK5, NR4A1, TRAF2, RSF1, ZNF423, LIG4, PPP1R13L, RNPS1, BLM, RPL8, RPS6KA2, GATA1, CNTN2, GATA3,
HNRNPH1, FEM1B, ACACA, CDKN2A, NFKB1, CAMK2A, EEF1D, CDC27, PLK1, ERG, OGT, COPS3, MCM2, BCAR1, PRKDC, ILK, GSK3A, CBL, RNF181, PRKAA1, GIT1, MAP3K3, TNK2, UPF3B, PPARGC1A,
SNX4, ESR2, CUL1, STAT6, PIK3CG, HDAC6, RET, IRF5, NR1I3, PRKAA2, SWAP70, DDX5, PHYHIP, MTOR, DOCK2, STK4, STK38, MAP3K14, MAP4K1, HNRNPR, ELK3, ANKRD11, MARK3, DNMT3A, HNRNPH2,
SYK, NXPE4, UBE4B, ARHGAP21, MAPK14, CLTC, NCKIPSD, NFATC1, EP300, SMARCA1, SNTA1, ULK1, SFPQ, TRAF6, NRAP, NCK1, GTF2H1, BRAP, ENAH, HCFC2, NR2F2, NEK2, RPL23A, CD86, MCM5,
RPA1, TOPORS, APPBP2, DDX3X, CACNB2, CDK1, MCPH1, TES, PRPF19, SPTBN1, HNRNPDL, MAPK13, FOXO3, FUS, GRK5, SRSF9, HNRNPC, CRKL, PSMD14, ROCK1, STK3, NFKBIB, PSMA4, EGFR, ESR1,
IRS1, CDC23, MCM6, BTK, RIPK1, ADAR, RNF146, WASL, MYRF, GTF2E1, MKNK2, TRIM27, STK25, ARHGEF6, FKBP8, HDAC7, HSF1, FHL2, UNKL, TP53BP1, PARP1, PDLIM7, AKT1, NR5A1, COP1,
NR3C1, TMEM63A, NOXA1, SRSF7, SMARCC1, PSMA2, ABL1, JAK1, CUL5, ZMYM2, PARP2, RAF1, BMPR2, SHANK2, ANKRA2, PHF8, NR1I2, TBX3, DDX17, RAD54B, UHRF1, MAP3K2, CLTCL1, BRCA1, CDK16,
NPHP1, APBB1, CAMK1D, HS1BP3, THRB, HOMER3, MAPKAPK3, MARK2, ERCC6, RIPK3, XRCC1, EVL, PPP1R12B, MALT1, PML, MNAT1, PRKACB, TRA2A, RBM39, PKN2, AURKA, USP49, PRKCB, MEX3B, GSK3B,
PSMA3, E2F4, DHX9, SNX9, MAPK8IP2, CCNF, CRK, CUL4A, FLNC, NLK, PRPF39, RBM25, HSF4, CRNKL1, CSF2RB, TP53, FKBP4, PPP5C, AKAP13, AURKB, VAV1, UBASH3B, IRF3, GATA2, PIK3R2,
PRPF8, MAPKAPK2, PPARG, PPIE, SH3BP4, POTEF, SH3GL2, PRKD3, DYRK1B, TIAL1, STK33, PASK, ANKRD28, PRKCQ, HNRNPA2B1, MAPK1, SPI1, H1-1, DOCK4, PKMYT1, EIF3L, IKBKB, RBM10, REL, NR3C2,
COPS2, PAX2, RBX1, THRA, RPL24, CSNK2A2, IRF8, SNX33, NFATC2, NFATC4, SRSF4, IGF2BP1, SREK1, ANAPC2, SNX5, PLD1, LRPPRC, RUNX2, NR1H2, ANAPC5, NEDD9, CDK2, MAP3K11, WRN, ANKRD12,
MAPK9, YBX3, HNRNPA3, BIN1, EIF4A3, HDAC1, MATR3, GATA4, BRAF, RPS24, MAPK3, RUNX3, ELK1, RXRA, MAPK12, DYRK1A, NUCLEOLIN, ACIN1, POLDIP3, EPB41, RIOK1, PABPC4, FKBP5, STK40, CSNK2A1,
DDX1, TRIM24, BRD7, SRSF1, ABI1, HNRNPL, RIOK2, RBM8A, PIAS4, HDAC9, CSDE1, LIN28B, ARRB1, PSMA7, CAMK1, ATF7IP, PIK3R1, MAP3K5, MAP3K7, NXF1, TRIM40, COPS5, RPH3AL, PGR, NR1H3,
ARHGEF7, DDX39B, GRK2, REV1, STK16, LATS1, TFAP2C, RIOK3, CUL3, APPL1, ANAPC7, GRB2, PXN, COPB2, HSF2, IFT70A, COPS6, RBM22, SNRNP200, KDM5B, EIF3E, MYEF2, EIF2AK3, MAP2K7, SHC1,
ALYREF, NEBL, CAMKK2, CDKN2C, NR2C2, HCFC1, SUPT6H, IL27RA, BSPRY, CDK3, SRPK2, MAST3, LARP4, RNF185, PDPK1, NFATC3, PRKACA, CDC42BPA, SRSF10, LRRK2, EIF3B, NOTCH1, H1-2, SRPK1, RBMX,
KCNJ12, EIF4B, TNKS2, CLPB, EIF3F, DARS1, SMARCAD1, PSMD7, COPS4, EIF4A1, RIPK2, XAB2, PABPC1, CAD, RFXANK, WNK1, SRSF6, EIF2AK2, PFKFB3, SORBS3, NFKBIE, HDAC2, MAP2K4, PRKCD, KDM1A,
STK11, LYN, BUB1B, FLNA, PRKACG, BCOR, RNF141, SH3RF3, TRIM33, ESPN, PARP3, VDR, SORL1, SAFB, ABI3, TRIP10, RPA3, PRKCI, RNF126, LDLRAP1, IGSF8, MAP2K1, TP63, TP73, RYK,
GTF2F1, SNRNP70, AIRE, BIRC3, CSNK1A1, MIB1, YES1, SRSF2, HNRNPA1, HNRNPAB, MAPK8, PSMD3, LIG3, IRAK1, FOXI1, MAP3K1, NOMO3, LIMK1, CAMTA2, RARA, HNRNPH3, TTK, RECQL, PLCG2, FYN,
SIK1, SPTAN1, SHANK1, EIF3C, DDX47, TNIK, PRKCE, PARP9, TRIM21, RBM14, ARIH1, SPIB, FGR, PRKD1, BCORL1, CSNK1E, BAIAP2L1, SRC, SYN1, RPS6KA3, VAV3, ARHGAP10, TRIM29, HNRNPM, MAPKAPK5,
WAS, SORBS1, TRIP6, CHFR, GIT2, KANK1, IKBKE, TRA2B, PKN1, HNF4A, MCM7, CDK8, RAD18, CPSF6, POT1, PHKG2, HDAC4, PAK2, CD79A, CUL2, NSD2, PACSIN3, PAXIP1, E2F2, IFNAR1,
RPS6KA1, PSMA1, TBK1, AIMP1, SGK1, BMI1, STAT3, METAP2, TGFBR1, TRIM8, SCYL2, PSMD11, STK38L, MDC1, MAPK6, VCAM1, IFIT1, EPS8, PHF23, PSMA5, CAMK4, SIK2, EPB41L3, NUAK1, PKN3,
LASP1, HNRNPF, PFKFB1, SH3PXD2A, IRS4, KPNA1, SRSF5, NR0B2, RELA, RBM15, WDFY3, ELAVL1, ELK4, HTATSF1, EEF2K, EPM2A, VRK2, DDX39A, GPS1, PA2G4, MAP3K6, NFKB2, SASH1, MAP3K4, ACVR1,
TNXB, SORBS2, MCM4, THY1, PRKCA, RPS6KB1, PEX5, UPF3A, DHX15, PSMD6, PRKCZ, CSF2RA, SYNCRIP, HNRNPLL, TAF15, RNF2, FN1, CSK, KSR2, MAPK8IP1, NONO, SRSF3
